GO term: mesoderm formation
Species: Rattus norvegicus
Database: Gene Ontology annotations
Description: The process that gives rise to the mesoderm. This process pertains to the initial formation of the structure from unspecified parts.
Identifier: GO:0001707
Parent terms: is a formation of primary germ layer; part of mesoderm morphogenesis
Child terms with annotated genes: mesoderm migration involved in gastrulation (3); axial mesoderm formation (3); mesodermal cell differentiation (26); paraxial mesoderm formation (9); lateral mesoderm formation (2); intermediate mesoderm formation (1)
Aspect: biological process
Evidence codes: IBA biological aspect of ancestor; IEA electronic annotation; ISO sequence orthology; ISS sequence or structural similarity

Genes annotated directly (10):
- Scx (scleraxis bHLH transcription factor): involved in, ISO
- Snai1 (snail family transcriptional repressor 1): involved in, IEA; ISO
- Ahdc1 (AT hook, DNA binding motif, containing 1): involved in, ISO
- Eomes (eomesodermin): acts upstream of or within, ISO | involved in, IBA; ISO
- Smad2 (SMAD family member 2): acts upstream of or within, ISO | involved in, ISS
- Wls (Wnt ligand secretion mediator): involved in, IEA; ISO
- Msgn1 (mesogenin 1): involved in, IBA
- Tbxt (T-box transcription factor T): involved in, IBA
- Crb2 (crumbs cell polarity complex component 2): involved in, ISO
- Mesp1 (mesoderm posterior bHLH transcription factor 1): involved in, IBA

Genes annotated directly: acts upstream of or within, ISO (29):
Acvr1, Armc5, Bmp4, Bmp7, Bmpr1a, Bmpr2, Chrd, Dkk1, Ecsit, Etv2, Ext2, Gpi, Hand1, Inhba, Macf1, Nf2, Nodal, Nog, Nr4a3, Pofut2, Prkaca, Prkar1a, Smad3, Srf, Tbx6,
Tlx2, Twsg1, Txnrd1, Wnt3

Further genes annotated to more specific terms (34):
- Itgb4 (integrin subunit beta 4)
- Itga8 (integrin subunit alpha 8)
- Itgb1 (integrin subunit beta 1)
- Hnf1a (HNF1 homeobox A)
- Tal1 (TAL bHLH transcription factor 1, erythroid differentiation factor)
- Hoxa11 (homeobox A11)
- Pax2 (paired box 2)
- Apela (apelin receptor early endogenous ligand)
- Six2 (SIX homeobox 2)
- Htt (huntingtin)
- Smad1 (SMAD family member 1)
- Eya1 (EYA transcriptional coactivator and phosphatase 1)
- Lef1 (lymphoid enhancer binding factor 1)
- Epha2 (Eph receptor A2)
- Itga2 (integrin subunit alpha 2)
- Taf10 (TATA-box binding protein associated factor 10)
- Exoc4 (exocyst complex component 4)
- Pou5f1 (POU class 5 homeobox 1)
- Wnt3a (Wnt family member 3A)
- Kdm6a (lysine demethylase 6A)
- Itgb3 (integrin subunit beta 3)
- Foxc1 (forkhead box C1)
- Foxc2 (forkhead box C2)
- Kdm6b (lysine demethylase 6B)
- Epb41l5 (erythrocyte membrane protein band 4.1 like 5)
- Fgfr2 (fibroblast growth factor receptor 2)
- Wnt11 (Wnt family member 11)
- Foxf1 (forkhead box F1)
- Wnt5a (Wnt family member 5A)
- Nanog (Nanog homeobox)
- Itga3 (integrin subunit alpha 3)
- Mir145 (microRNA 145)
- Axin1 (axin 1)
- Hmga2 (high mobility group AT-hook 2)
